Organism: Canis lupus familiaris
Source: Gene Ontology annotations
Aspect: biological process
Evidence codes: IEA electronic annotation

Genes annotated directly (1):
- SLAMF1 (signaling lymphocytic activation molecule family member 1): involved in, IEA

GO term: natural killer cell proliferation
The expansion of a natural killer cell population by cell division.
Identifier: GO:0001787
Synonyms: NK cell proliferation
Parent terms: is a natural killer cell activation; is a lymphocyte proliferation
